# Trifluoperazine dihydrochloride

Organism: Homo sapiens
Source: DSigDB
Evidence: PubChem bioassay activity

Targets (5):
- ABCB1 (ATP binding cassette subfamily B member 1)
- CYP19A1 (cytochrome P450 family 19 subfamily A member 1): Potency 26.6032 uM
- KCNH2 (potassium voltage-gated channel subfamily H member 2): Potency 2.8184 uM
- MPHOSPH8 (M-phase phosphoprotein 8): Potency 19.9526 uM
- TDP1 (tyrosyl-DNA phosphodiesterase 1): Potency 4.2172 uM; Potency 5.9569 uM
